# craniofacial

Organism: Homo sapiens
Source: Harmonizome dataset GeneRIF Biological Term Annotations
Set type: biological term
Association: gene-biological term associations from literature-supported statements describing functions of genes
Measurement: association by literature curation

Genes (47):
PACS1, NHS, SOX9, KAT6B, EFNB1, OTX2, PARP3, DISP1, TGFBR1, TBX22, TGFBR2, ALX4, WNT5A, CYP26B1, CRISPLD2, MAPK1, SEC31A, MMACHC, ENPP1, GLI3, DEL9P, EXOC6B, ANKRD11, CHUK, DHODH,
FADD, VSX1, FGFR2, MYC, IL11, SPECC1L, SEC13, FGF3, YWHAE, TBX15, FOXN3, GTF2IRD1, KDM6B, SPP1, MIR17HG, FMR1, RPS6KA3, TFAP2A, GLI2, SEC24B, DLX6, SEC23A
